microRNA set: phosphorylation
Species: Mus musculus
Database: miEAA, miRPathDB GO Biological process mature

microRNAs (6):
- mmu-miR-7650-3p
- mmu-miR-1191b-3p
- mmu-miR-206-3p
- mmu-miR-1a-3p
- mmu-miR-135b-5p
- mmu-miR-135a-5p
